Relations of Homo sapiens OVCA2 in curated interaction databases, through Pathway Commons

OVCA2 interacts with DSP (BioGRID) [PMID 22939629]; KYNU (BioGRID) [PMID 35831314]; MYH11 (IntAct/BioGRID) [PMID 26186194, 28514442, 33961781]; PTPN11 (IntAct/BioGRID) [PMID 26186194, 28514442, 33961781]; TFRC (BioGRID) [PMID 35831314]; TRIM67 (BioGRID) [PMID 36215168].